Organism: Xenopus tropicalis
Source: Gene Ontology annotations
Aspect: cellular component
Evidence codes: IBA biological aspect of ancestor; IEA electronic annotation; IMP mutant phenotype; ISS sequence or structural similarity

Genes annotated directly (7):
- akr1a1 (aldo-keto reductase family 1, member A1 (aldehyde reductase)): located in, IEA; ISS | is active in, IBA
- ctu2 (cytosolic thiouridylase subunit 2): located in, ISS | is active in, IBA
- foxo1 (forkhead box O1): located in, ISS PMID:22510882
- mink1 (misshapen-like kinase 1): is active in, IMP PMID:36572140
- nt5c2 (5'-nucleotidase, cytosolic II): located in, IEA; ISS | is active in, IBA
- pter (phosphotriesterase related): is active in, ISS | located in, IEA
- wdr73 (WD repeat domain 73): colocalizes with, IBA

Genes annotated directly: located in, IEA | is active in, IBA (84):
aasdhppt, acly, acot12, ahsa1, aldh9a1, ap5m1, apbb1ip, arhgap10, ascc3, ass1, atg13, atic, bid, carnmt1, castor1, chm, clns1a, cptp, dctpp1, ddx21, etf1, fam72a, fkbp8, fpgs, g6pd,
gapdh, glrx3, gmps, gphn, guk1, hkdc1, ide, inppl1a, jak1, jak2, jak3, jmjd7-pla2g4b, lipe, LOC100145115, LOC100496678, LOC100498409, LOC105945135, mars1, mdh1, mien1, mthfd1, mvd, nadk, ndor1, nmt1,
nqo1, osbpl3, osbpl6, pank1, pank2, pex5, pin1, pla2g4d, pla2g4f, pmm2, ppip5k2, ppm1a, ppm1b, ppm1f, ppp2r5c, prmt5, rap1gds1, raph1, rbm38, rbp1, ric1, sh3bgrl, sh3bgrl3, sh3bp1, snd1,
stard10, tprkb, tyk2, uap1, ubqln1, ubqln4, ubxn2b, usp8, vcp

Genes annotated directly: located in, IEA (298):
cct2, rilpl2, gspt1, mtmr4, ran, unc45b, plekhg1, snx18, dgka, psma1, LOC100492519, srp9, eif2b1, setd4, dhx36, rasgrp2, arhgap29, ak8, psmd11, rpl6, tbcc, gbe1, mblac1, ppip5k1, dnaja3,
cnot4, tab1, nhlrc2, cog4, snx33, myo6, prkag2, snx27, chmp5, cplx1, chmp1b, pdc, pex7, tnk2, aldh1l2, qars1, stac2, aimp2, klhl22, ints9, selenow2, zfyve16, scoc, hmbs, rpl36,
dnm1l, uso1, chmp4b, josd1, smg6, hycc1, fbxo45, parp1, kars1, clock, plcb3, eif2b5, nr3c1, rragc, prepl, gchfr, fgf1, tab2, capza2, tbc1d7, mtor, card8, josd2, kif4a, pde11a,
cnot3, wwc2, LOC105946938, aldh7a1, aacs, gucy1a2, mocs3, LOC116407632, LOC116409784, LOC116407562, prkag1, ambp, dgki, kif15, cct6a, klhl13, cnbd2, rap2b, il1b, ndrg4, ykt6, mkks, srp68, sec24c, klhl14,
lck, pde1b, kif3a, pik3cb, eif2b3, hpca, zfyve9, traf2, urm1, fgfr1, prmt7, trub1, nr4a1, shq1, tpk1, nlrc4, dao, rnf34, dbnl, trim8, map2k4, syk, hdac3, gne, prmt1,
rab24, ambra1, ythdf2, tsc2, sec24d, psme4, ppfibp1, eif2s1, acmsd, cct8, agbl1, pgpep1, ccnb5, dennd4a, thul16, engase, pfkp, rassf10, psma7, mocs2, nos2, fbxo7, pmvk, rgs1, sptbn1,
tp53inp2, pde10a, sec24b, snrpd3, chac1, rasgrp1, dennd4c, sec24a, eif2b4, polr3b, ccnb1, nck2, agbl3, fes, hycc2, ankrd2, ubap1, fn3krp, dgkq, plce1, tnrc6c, rpia, chuk, pak1, tgm2,
scly, dusp23, prmt8, dock4, zfat, hus1, socs6, pacsin1, pgpep1l, dnajc5, tnrc6a, efr3b, npepps, LOC101733194, sufu, trip4, tp53inp1, rps21, prex1, blvra, nadsyn1, gad2, fkbp4, sec16a, senp6,
rb1cc1, uaca, homer1, afmid, LOC100490339, pcmt1, impdh2, nxn, rap1b, vps41, chmp2b, nmrk2, kat7, plekhg3, eif2b2, arhgap45, lrrk2, prmt3, runx2, cul1, ralbp1, tepsin, srp14, psma3, plekhg2,
mtmr3, agbl4, ddi2, tbc1d8b, arfip2, tbc1d2b, rffl, stard15, smurf2, haao, rragd, alox5, lyplal1, atg4b, capza1, acot13, cplx2, kctd7, cnot10, sqstm1, ttc7b, sec23b, nmrk1, arfip1, calr,
ubr1, smyd2, ube3a, jmjd7, ush1c, tasp1, htra1, snrpe, midn, fn3k, chmp4c, rbm6, epm2a, tnrc6b, selenbp1, wwc1, hps5, ngb, kyat1, pgm2l1, bag6, nck1, apaf1, arhgef26, bax,
pald1, rabgap1, rilp, ppfibp2, farp1, topaz1, traf5, rgs6, tbcb, wwp1, stxbp1, gpcpd1, relb, cdk1, rps29, iars1, clu, prkag3, snrpd2, prxl2b, mtmr9, dgkz, c4h19orf12

Genes annotated directly: located in, ISS; IEA | is active in, IBA (8):
- castor2 (cytosolic arginine sensor for mTORC1 subunit 2)
- crppa (CDP-L-ribitol pyrophosphorylase A)
- dnajc2 (DnaJ heat shock protein family (Hsp40) member C2)
- echdc1 (ethylmalonyl-CoA decarboxylase 1)
- flcn (folliculin)
- get4 (golgi to ER traffic protein 4)
- hikeshi (heat shock protein nuclear import factor hikeshi)
- ltn1 (listerin E3 ubiquitin protein ligase 1)

Genes annotated directly: located in, ISS; IEA (20):
agbl2 agbl5 agtpbp1 aldh1l1 arhgap26 bloc1s1 cmbl cops5 ddx1 frmd8 hspa14 n4bp1 pi4k2b rars1 rilpl1 rnf146 sec23a sirt5 ubl4a zfyve28a

Genes annotated directly: located in, ISS (6):
ctu1, dnaaf11, naa50, nubp1, stac3, wdr91

Genes annotated directly: is active in, IBA (626):
aars1, abce1, aco1, aco2, acot11, acot7, acy3, ada, ada.2, adh1, adh1a, adh1b, adh1c, adh4, adh5, adh6, adh7, adsl, afap1, afap1l1, afap1l2, afg2b, ahcy, ahcyl2, ak1,
ak5, akap7, akr1b1, akr1c1, akr1c2, akr1c3, akr1c4, akr1d1, alad, aldh1a1, aldoa, aldob, aldoc, alms1, amd1, anks1a, ap2m1, ap5s1, araf, arel1, arg1, arhgap35, arhgap5, arhgdia, arhgdib,
arhgdig, arhgef10l, armh3, as3mt, as3mt.2, asl, asns, aspa, atg3, atox1, atxn10, bag1, bag5, baiap2, baiap2l1, baiap2l2, bcl10, bcl3, bicd1, bicd2, bicd2l, bola2B, bpgm, braf, btbd2,
btbd3, btbd6, btf3, c7h10orf90, cables1, cad, calb1, calb2, cars1, casp9, cda, cdk14, cdk15, cdk19, cdk5rap1, cep295, cftr, cgas, cmip, cndp1, cndp2, crabp1, crabp2, crmp1, cryz,
csnk2a1, csta.2, cstb, ctif, ctnnbip1, cyld, darmin, dars1, ddx27, ddx47, ddx49, ddx54, ddx56, dennd1a, dennd1c, dennd2d, dixdc1, dnaja1, dnaja2, dnaja4, dnaja4.2, dnajb13, dnajb4, dnajb5, dock6,
dph3, dpyd, dpys, dpysl2, dpysl3, dpysl4, dpysl5, drc5, dusp10, dusp10.2, dusp6, dusp7, dusp9, dvl2, dxo, eef1akmt3, eef1b2, eef1d, eef2, eef2.2, efl1, eftud2, eif2ak4, eif3a, eif5,
eif6, elp1, elp5, eri3, esd, fabp2, fabp3, fabp4, fabp6, fbp1, fbp2, fmnl1, fmnl3, g3bp1, g3bp2, gale, galk1, galk2, gapvd1, gart, gck, gcn1, gda, gdi1, gdi2,
ggact, gigyf1, gigyf2, git1, gltp, gltpd2, gnmt, golph3, golph3l, got1, gpd1, gpd1l, gpi, gpx1, grhpr, grhpr.2, gsk3a, gsk3b, gsr, gss, hars1, hars2, haus1, hdac10, hdac6,
helz, hk1, hk3, hmgcll1, hprt1, hsbp1, hsd17b1, hsd17b14, hsp70, hsp90aa1, hsp90ab1, hspa13, hspa1a, hspa1b, hspa1l, hspa2, hspa4, hspa8, hsph1, idh1, ifit1b, ifit5, ifit5 (provisional), ifngr1, iftap,
igbp1, igf2bp3, inmt, inpp5b, inpp5d, inppl1b, ipo11, ipo7, ipo8, ipo9, ireb2, irs1, irs2, irs4, itpa, ksr2, larp1, larp1b, larp4, larp4b, lcmt1, lgals9, lgals9b, lgals9c, lhpp,
LOC100124812, LOC100127826, LOC100485140, LOC100485322, LOC100485680, LOC100485824, LOC100485835, LOC100485981, LOC100486481, LOC100486839, LOC100486954, LOC100487106, LOC100487948, LOC100488183, LOC100488751, LOC100489307, LOC100490385, LOC100490872, LOC100490956, LOC100491049, LOC100491215, LOC100491384, LOC100491548, LOC100491890, LOC100492062,
LOC100492768, LOC100492889, LOC100492955, LOC100493051, LOC100493148, LOC100493728, LOC100493823, LOC100494164, LOC100494522, LOC100496871, LOC100497161, LOC100497323, LOC100497639, LOC100497652, LOC100497944, LOC100498068, LOC100498224, LOC100498468, LOC100498522, LOC101730580, LOC101730710, LOC101731924, LOC101732858, LOC101733674, LOC101733847,
LOC101733893, LOC101734278, LOC101734328, LOC101735031, LOC101735032, LOC101735168, LOC105945375, LOC108645503, LOC108645664, LOC108645666, LOC108647353, LOC108648321, LOC116406435, LOC116406747, LOC116407785, LOC116408593, LOC116408737, LOC116409681, LOC116410989, LOC116412074, LOC448531, LOC594879, LOC734139, lpin2, lrba,
lrguk, lsg1, lta4h, ltv1, madd, map1a, map1b, map1s, map3k1, mat1a, mat2a, metap1, mett, mettl21a, mettl4, MGC88898, mid1ip1, mif4gd, mllt11, mov10, mpi, mtap, mthfd1l, mthfr, mtr,
mvb12a, nbea, nbeal1, nbeal2, nek6, nfkbia, nfkbie, nfs1, ngly1, nlrc3, nlrc5, nmt2, nnmt, nod1, nsfl1c, nt5c1a, ntaq1, nubp2, nudt15, oplah, osbp, osbp2, osbpl10, osbpl11, osbpl1a,
osbpl2, osbpl8, osbpl9, ostm1, oxsr1, pabpc1, pabpc4, pacrg, paics, pank3, pank4, pask, pck1, pdap1, pdcd4, pdcd5, pde2a, pde3a, pdxk, pex1, pex5l, pex6, pfkfb1, pfkfb2, pfkfb3,
pfkfb4, pgam1, pgam2, pgghg, pgk1, pgls, pgm5, phf21a, phpt1, pik3ap1, pla2g4a, plekha5, plekha8, plin2, plin3, pmm1, pmp2, pnmt, pnmt.2, pnp, pnpt1, por, ppef1, ppef2, ppid,
ppp2ca, ppp2cb, ppp2r1a, ppp2r1b, ppp2r2a, ppp2r2b, ppp2r2c, ppp2r2d, ppp2r5a, ppp2r5b, ppp2r5e, ppp3ca, ppp4r4, ppp5c, ppp6r1, ppp6r2, ppp6r3, prdx1, prdx2, prdx3, prdx4, prdx6, prep, prkaca, prkacb,
prkar1a, prkar1b, prkar2a, prkar2b, prkd1, prkd3, prkx, prtfdc1, psma4, psmb2, psmd13, pten, ptges3, ptges3l, ptpn5, ptprr, ptrh2, pum1, pum2, pygb, pygl, pygm, rab3ip, rabgef1, rabif,
rabl6, rack1, rad23b, raf1, rangap1, rasef, rasl11a, rbks, rbm24, rbms1, rbms2, rbms3, rbp2, rbp5, rdh8, rhoa, rhoa.2, rhoc, rhof, rida, rin1, rin2, rin3, riok1, riok2,
riok3, rnd1, rnd3, rnf10, rnf213, rnf213.2, rpe, rps18, rps3a, rrm2, rrm2.2, rrm2b, sack1d, sars1, sav1, scgn, sec14l5, sh3d21, sh3gl1, sh3gl2, sh3gl3, sh3rf1, shpk, sod1, sord,
spag1, spg21, spry1, spsb4, srm, srp54, ssb, stard4, stk35, stk39, ston1, strip1, strip2, tacc1, tacc2, tacc3, tbc1d17, tdrp, telo2, thrsp, tiam1, tigar, tiprl, tkt, tktl2,
tp53rk, tpi1, tpp2, tpte2, trappc3, trappc3l, trmt10a, tsc22d1, txn, txndc17, txnrd1, txnrd2, txnrd3, tymp, tyms, uap1l1, uba5, ube2g2, ube3d, ubl7, ubxn2a, ulk1, ulk2, ulk3, upp1,
upp2, urod, uros, usp1, usp12, usp12b, usp18, usp24, usp25, usp28, usp34, usp35, usp36, usp37, usp38, usp40, usp42, usp47, usp48, usp7, usp9x, vars1, vars2, vcl, vcpkmt,
vps28, vps9d1, wdr4, wnk1, XB1000829, XB5726464, XB5771954, XB5814630, XB5821669, XB5846730, XB5873751, XB5895996, XB5907626, XB5909790, XB5945007, XB5951253, XB5961763, xylb, yod1, zbtb16, zc3h15, zfp36, zfp36l1, zfp36l2, zfp36l2l,
zfp36l2l.2

Further genes annotated to more specific terms (127):
- rpl29 (ribosomal protein L29)
- hba3 (hemoglobin alpha 3 subunit)
- nomo3 (NODAL modulator 3)
- eno1 (enolase 1)
- XB5745823 (uncharacterized XB5745823)
- rpl17 (ribosomal protein L17)
- rps4x (ribosomal protein S4 X-linked)
- las1l (LAS1-like, ribosome biogenesis factor)
- rpl10 (ribosomal protein L10)
- gucy1b1 (guanylate cyclase 1 soluble subunit beta 1)
- rpl23a (ribosomal protein L23a)
- LOC108648783
- rpl36a (ribosomal protein L36a)
- rps20
- rps17 (ribosomal protein S17)
- rps8 (ribosomal protein S8)
- rps26 (ribosomal protein S26)
- nlrp4 (NLR family pyrin domain containing 4)
- lyrm4 (LYR motif containing 4)
- tsc1 (TSC complex subunit 1)
- rplp2 (ribosomal protein lateral stalk subunit P2)
- rpl37 (ribosomal protein L37)
- hbg1 (hemoglobin subunit gamma 1)
- rpl5 (ribosomal protein L5)
- rps13 (ribosomal protein S13)
- nlrp1 (NLR family, pyrin domain containing 1)
- LOC101735171 (hemoglobin subunit beta-2)
- pelo (pelota homolog)
- hba-l5 (alpha globin larval-5)
- rpl35 (ribosomal protein L35)
- rps7 (ribosomal protein S7)
- hbe1.2 (hemoglobin subunit epsilon gene 2)
- hba-l3 (alpha globin larval-3)
- rpl30 (ribosomal protein L30)
- rpsa (ribosomal protein SA)
- ubc (ubiquitin C)
- rplp0 (ribosomal protein, large, P0)
- eno4 (enolase 4)
- pfkm (phosphofructokinase, muscle)
- ikbkb (inhibitor of kappa light polypeptide gene enhancer in B-cells, kinase beta)
- gucy1b2 (guanylate cyclase 1, soluble, beta 2)
- rpl7a (ribosomal protein L7a)
- hbd (hemoglobin subunit delta)
- rps27a (ribosomal protein S27a)
- LOC100491706 (NACHT, LRR and PYD domains-containing protein 14)
- LOC116406436
- LOC101732196 (apoptosis-associated speck-like protein containing a CARD)
- LOC101733051 (tuberin-like)
- rpl31 (ribosomal protein L31)
- rps27 (ribosomal protein S27)
- rpl8 (ribosomal protein L8)
- rpl35a (ribosomal protein L35a)
- rplp1 (ribosomal protein, large, P1)
- hba2 (hemoglobin subunit alpha 2)
- ikbkg (inhibitor of nuclear factor kappa B kinase subunit gamma)
- rpl21 (ribosomal protein L21)
- cct3 (chaperonin containing TCP1 subunit 3)
- rps28 (ribosomal protein S28)
- rps24 (ribosomal protein S24)
- rpl12 (ribosomal protein L12)
- rpl18a (ribosomal protein L18a)
- LOC100216007 (uncharacterized LOC100216007)
- naip (NLR family apoptosis inhibitory protein)
- rpl3 (ribosomal protein L3)
- fau (Finkel-Biskis-Reilly murine sarcoma virus (FBR-MuSV) ubiquitously expressed)
- rrm1 (ribonucleotide reductase M1)
- hba4 (alpha-T4 globin, Putative ortholog of hemoglobin alpha chain)
- rpl13 (ribosomal protein L13)
- eno3 (enolase 3 (beta, muscle))
- rpl10a (ribosomal protein L10a)
- csde1 (cold shock domain containing E1)
- rpl15 (ribosomal protein L15)
- rpl9 (ribosomal protein L9)
- rps27l (ribosomal protein S27-like)
- rpl23 (ribosomal protein L23)
- rps9 (ribosomal protein S9)
- tcp1 (t-complex 1)
- rps11 (ribosomal protein S11)
- rps10 (ribosomal protein S10)
- iscu (iron-sulfur cluster assembly enzyme)
- rpl38 (ribosomal protein L38)
- rps14 (ribosomal protein S14)
- sgta (small glutamine rich tetratricopeptide repeat co-chaperone alpha)
- rpl34 (ribosomal protein L34)
- rpl14 (ribosomal protein L14)
- rpl37a (ribosomal protein L37a)
- rps5 (ribosomal protein S5)
- cct5 (chaperonin containing TCP1 subunit 5)
- rps12 (ribosomal protein S12)
- rplp2l (60s acidic ribosomal protein p2 like)
- rps2 (ribosomal protein S2)
- pycard (PYD and CARD domain containing)
- rpl27a (ribosomal protein L27a)
- cct4 (chaperonin containing TCP1 subunit 4)
- rps23 (ribosomal protein S23)
- rpl18 (ribosomal protein L18)
- dhx33 (DEAH-box helicase 33)
- fads2 (fatty acid desaturase 2)
- gucy1a1 (guanylate cyclase 1 soluble subunit alpha 1)
- rps3 (ribosomal protein S3)
- rpl32 (ribosomal protein L32)
- rpl19 (ribosomal protein L19)
- rpl4 (ribosomal protein L4)
- rpl27 (ribosomal protein L27)
- rpl7l1 (ribosomal protein L7 like 1)
- rpl7 (ribosomal protein L7)
- nlrp3l (NACHT, LRR and PYD domains-containing protein 3 like)
- uba52 (ubiquitin A-52 residue ribosomal protein fusion product 1)
- LOC108644487 (neurofilament heavy polypeptide-like)
- rpl11 (ribosomal protein L11)
- rps15a (ribosomal protein S15a)
- cct7 (chaperonin containing TCP1 subunit 7)
- rps25 (ribosomal protein S25)
- hbe1 (hemoglobin subunit epsilon 1)
- hbg2 (hemoglobin subunit gamma 2)
- rpl24 (ribosomal protein L24)
- hba1 (hemoglobin subunit alpha 1)
- rpl28 (ribosomal protein L28)
- rpl3l (ribosomal protein L3 like)
- hba-l4 (alpha globin larval-4)
- hbz (hemoglobin subunit zeta)
- rps16 (ribosomal protein S16)
- LOC100487218 (uncharacterized LOC100487218)
- rpl13a (ribosomal protein L13a)
- rpl26l1 (ribosomal protein L26 like 1)
- rps19 (ribosomal protein S19)
- casp1 (caspase 1)

GO term: cytosol
The part of the cytoplasm that does not contain organelles but which does contain other particulate matter, such as protein complexes.
Identifier: GO:0005829
Parent terms: is a cellular anatomical structure; part of cytoplasm
Child terms with annotated genes: phosphopyruvate hydratase complex (3); chaperonin-containing T-complex (8); hemoglobin complex (16); 6-phosphofructokinase complex (2); ribonucleoside-diphosphate reductase complex (1); guanylate cyclase complex, soluble (4); IkappaB kinase complex (3); cytosolic ribosome (79); TSC1-TSC2 complex (4); apoptosome (1); 6-phosphofructo-2-kinase/fructose-2,6-biphosphatase complex (1); canonical inflammasome complex (15); ER membrane insertion complex (6); Las1 complex (1); mCRD-mediated mRNA stability complex (1); molybdopterin adenylyltransferase complex (1); sulfurtransferase complex (5)
